lipid transfer activity
Homo sapiens, Gene Ontology annotations

Removes a lipid from a membrane or a monolayer lipid particle, transports it through the aqueous phase while protected in a hydrophobic pocket, and brings it to an acceptor membrane or lipid particle. This results in intermembrane transfer of lipids.

Identifier: GO:0120013
Synonyms: intermembrane lipid transfer activity
Parent terms: is a transporter activity; is a lipid carrier activity
Child terms with annotated genes: phosphatidylinositol transfer activity (11); glycolipid transfer activity (4); phospholipid transfer activity (40); sterol transfer activity (32); sphingolipid transfer activity (14); diacylglyceride transfer activity (1); triglyceride transfer activity (1); lipid exchange activity (8)
Aspect: molecular function
Evidence codes: EXP inferred from experiment; IBA biological aspect of ancestor; IC inferred by curator; IDA direct assay; IEA electronic annotation; IMP mutant phenotype; ISS sequence or structural similarity; TAS traceable author statement

Genes annotated directly (14):
- CIDEA (cell death inducing DFFA like effector a): enables, ISS; IBA; IEA
- TTPA (alpha tocopherol transfer protein): enables, EXP PMID:16024914; IBA; IEA
- CERT1 (ceramide transporter 1): enables, IC (part of ER to Golgi ceramide transport; occurs in endoplasmic reticulum-trans-Golgi network membrane contact site; happens during mitotic interphase; has input N-icosanoylsphingosine; has output N-icosanoylsphingosine) PMID:15596449
- HILPDA (hypoxia inducible lipid droplet associated): enables, TAS
- ATG2B (autophagy related 2B): enables, IDA PMID:31721365
- CIDEC (cell death inducing DFFA like effector c): enables, ISS; IBA
- ATG2A (autophagy related 2A): enables, IDA PMID:30952800; IDA (has input 1-phosphatidyl-1D-myo-inositol 3-phosphate(3-)) PMID:30952800; IDA PMID:31271352; IMP PMID:39174844
- GLTP (glycolipid transfer protein): enables, IDA (has input glycolipid) PMID:15901739; IEA
- STARD7 (StAR related lipid transfer domain containing 7): enables, TAS
- PDZD8 (PDZ domain containing 8): enables, IDA PMID:33912962; IDA (has input cholesterol) PMID:40839735; IDA (has input 3-sn-phosphatidyl-L-serine(1-)) PMID:40839735; IEA
- BLTP3B (bridge-like lipid transfer protein family member 3B): enables, IDA PMID:35499567
- OSBP (oxysterol binding protein): enables, EXP (part of lipid transport; occurs in endoplasmic reticulum-trans-Golgi network membrane contact site; has input 25-hydroxycholesterol; has input 1-phosphatidyl-1D-myo-inositol 4-phosphate(3-); has output 25-hydroxycholesterol) PMID:24209621
- CIDEB (cell death inducing DFFA like effector b): enables, ISS; IBA; IEA
- HSD17B13 (hydroxysteroid 17-beta dehydrogenase 13): enables, TAS

Genes annotated directly: enables, IEA (5):
CPTP, FABP1, GLTPD2, PLEKHA8, PLEKHA8P1

Further genes annotated to more specific terms (65):
CLN3, NPC1, C2CD2L, APOA2, ABCA7, PRELID1, PRELID2, GRAMD1A, CETP, PHETA1, ARV1, TSPO, OSBPL7, PLEKHA3, OSBPL1A, PITPNC1, OSBPL2, STARD3, NPC2, VPS13D, APOB, PITPNA, ABCG1, OSBPL10, VPS13A,
OSBPL3, OSBPL9, GRAMD1C, VPS13C, STARD5, OSBPL6, APOA4, ABCB4, PITPNM2, PITPNB, STAR, APOE, OSBPL5, APOA5, ABCG8, ABCA3, PHETA2, OSBPL11, OSBPL8, TIPE3, APOA1, TRIAP1, SCP2, BLTP1, PRELID3A,
STARD4, MTTP, PITPNM3, PITPNM1, PRELID3B, GRAMD1B, TMEM63B, ESYT1, PLEKHJ1, ABCG5, MFSD2A, ABCA1, NME4, VAT1, PLTP
